# SALL1 (spalt like transcription factor 1)

Organism: Homo sapiens
Source: ChEA3 tissue library, brain
Content: genes co-expressed with the factor in samples of this tissue

Co-expressed genes (300):
LRIG1, KLHDC8A, SP8, SOX9, NES, FABP7, PTPRZ1, RGMA, DLG5, SYNE2, VANGL2, NOTCH1, FOXG1, MKI67, MIR9-1HG, LRRN1, TRIB2, MOXD1, F2R, CHD7, ITGB8, NFIA, NONO, TMPO, HMGB1,
CELSR1, MYO10, SELENON, MRC2, SEPTIN2, HNRNPA2B1, TCF12, PTCH1, PRKDC, ARID1A, ID4, BUB1, FZD7, RFX4, ADAM9, BCHE, SH3PXD2B, CDCA7, FBXL7, PHIP, TCF4, DDR1, POU3F3, PHLDA1, NEK6,
SEPTIN11, TRIM24, SMC4, NUSAP1, CDCA7L, SEMA5B, VEZF1, CACNG4, HIP1, CBX5, LDLRAD3, SETBP1, KIAA1958, IDH1, NT5DC2, NFIB, SFRP1, TSPAN11, HOXB3, SDCBP, SLC35F1, SALL3, NUF2, NEMP1, CREB5,
CCND2, SNCAIP, ROBO1, HP1BP3, SLC16A1, ASPM, FAT1, SMOC1, CD99, SMC3, CENPF, SH3BP4, LIPG, GAREM2, WEE1, BOC, SRSF3, WSCD1, SLCO5A1, SRGAP2C, NOTCH2, CHST3, ZBTB10, HMGCS1, CENPE,
KIF20B, BZW1, SPATA13, SOX2, SEMA6D, PAICS, EFNB2, LBR, KIF11, DLX1, TEAD1, FZD8, RPS4Y1, GLI3, SOX21, PROX1, CDK1, DMRTA2, DCAF7, SQLE, MPPED2, TNC, CRB2, CKS2, ZNF462,
BAZ1A, PBK, ZNF217, MSI2, EZR, GPC4, CTNND1, TOP2A, PTGFRN, NOTCH3, BNIP3L, DLL1, PSRC1, CRB1, MED15P8, GLCCI1, IPO9, RACGAP1, ZBED5, FOXM1, KIF23, NHSL1, HAT1, BUB1B, FBXO32,
DPY19L3, JAG1, TMBIM6, LHX2, SNRPGP10, PROM1, GJC1, SUPT16H, AC011043.1, HOXB4, SMARCC1, MAD2L1, ABCA1, PTTG1, TMEM123, DCHS1, TP53INP1, SGO2, EDNRB, IQGAP2, ADAMTS3, PRKD3, ZEB1, ECT2, CDK6,
RDX, PAPOLA, MOB3B, LGR4, NCAPD2, MARCKS, VIM, PPP6R3, ANTXR2, SEMA5A, KIF14, FDFT1, SRGAP2B, HEY2, SOX6, SRSF10, TIA1, HNRNPA0, ELOVL2, RFX3, HMGB2, HNRNPU, IGF2BP2, HMGA2, HAUS6,
NBPF14, SMC2, SLC6A9, DOK5, ANGPTL1, LRP5, ZNF436, DHX40, TBC1D16, HEY1, TTYH3, LIX1L, SETD5, PAXBP1, TOX3, RBPJ, POU3F2, ILF3, RB1, SP1, PTN, RCC2, CPNE3, ZMYM1, NTN1,
KAT6B, OR1L6, DBI, QKI, NBPF10, INTS9, CKAP2L, TRA2B, IQGAP3, SALL2, SLC39A6, FAT4, ARHGAP11B, FZD3, XPO1, EIF4G2, CBL, CNGA3, FAM111A, KIF22, TUBB, CCDC14, MEIS2, KNL1, RP11-52B19.1,
CDK5RAP2, KDM3A, CEMIP2, TGFB2, TET1, AUTS2, ACLY, VSX2, CKAP2, HNRNPC, HNRNPR, DTL, LRIG3, NUP107, TUBA1A, HEATR5A, NSD2, KDM5B, MAP3K1, H2AZ1, EZH2, HOPX, NDC80, SOX4, MEGF10,
ADH5, ANTXR1, PTCD3, CTNNA1, SHROOM3, CKAP5, CNTRL, EIF1AY, MELK, SDK1, ANXA5, RFX7, FAM181B, TFDP2, NKX6-1, VCAN, BCL11A, CDCA2, PRPF40A, TGIF1, FADS1, G2E3, DDX5, TCF3, ZNF24
